Gene group: Prostaglandin synthases (PTGS)
Species: Drosophila melanogaster
Database: FlyBase gene groups
Identifier: FBgg0000877
Parent terms: subgroup of Intramolecular oxidoreductases (INTO)

Members (6):
GstS1, CG33177, Su(P), p23, CG33178, Mgstl
